Oppositional Defiant Disorder
Homo sapiens, Harmonizome dataset DisGeNET Gene-Disease Associations

Link: https://www.disgenet.org/browser/0/1/0/C0029121
Set type: disease
Association: gene-disease associations curated from genetic association studies
Measurement: genetic association by data aggregation from genome-wide association and other genetic association studies

Genes (25):
- DRD5 (dopamine receptor D5)
- LXN (latexin)
- MAOB (monoamine oxidase B)
- BDNF (brain derived neurotrophic factor)
- SYT1 (synaptotagmin 1)
- SCLY (selenocysteine lyase)
- TPH2 (tryptophan hydroxylase 2)
- TAL1 (TAL bHLH transcription factor 1, erythroid differentiation factor)
- ENPEP (glutamyl aminopeptidase)
- KRT7 (keratin 7)
- SMC2 (structural maintenance of chromosomes 2)
- MAOA (monoamine oxidase A)
- OSR1 (odd-skipped related transcription factor 1)
- NR3C1 (nuclear receptor subfamily 3 group C member 1)
- DRD2 (dopamine receptor D2)
- SLC6A3 (solute carrier family 6 member 3)
- WASF2 (WASP family member 2)
- COMT (catechol-O-methyltransferase)
- S100B (S100 calcium binding protein B)
- TCN1 (transcobalamin 1)
- DRD4 (dopamine receptor D4)
- INS (insulin)
- SLC6A4 (solute carrier family 6 member 4)
- OXTR (oxytocin receptor)
- SNAP25 (synaptosome associated protein 25)
